cellular response to amino acid stimulus
Candida albicans SC5314, Gene Ontology annotations

Any process that results in a change in state or activity of a cell (in terms of movement, secretion, enzyme production, gene expression, etc.) as a result of an amino acid stimulus. An amino acid is a carboxylic acids containing one or more amino groups.

Identifier: GO:0071230
Synonyms: cellular response to amino acid
Parent terms: is a response to amino acid; is a cellular response to acid chemical
Child terms with annotated genes: cellular response to L-arginine (1)
Aspect: biological process
Evidence codes: IBA biological aspect of ancestor; IEA electronic annotation

Genes annotated directly (2):
- CAALFM_C200870WA (uncharacterized protein): acts upstream of or within, IEA
- KOG1 (ubiquitin-binding TORC1 subunit): involved in, IBA

Further genes annotated to more specific terms (1):
CAALFM_C406670WA
